Structure: main olfactory bulb layer
Species: Mus musculus
Database: Alliance of Genome Resources curated wild-type expression
Identifier: EMAPA:37917
Parent terms: part of main olfactory bulb
Child terms with annotated genes: main olfactory bulb external plexiform layer (64); main olfactory bulb glomerular layer (205); main olfactory bulb granule cell layer (214); main olfactory bulb internal plexiform layer (28); main olfactory bulb mitral cell layer (295); main olfactory bulb olfactory nerve layer (113); main olfactory bulb ventricular layer (68); main olfactory bulb prospective glomerular layer (18); main olfactory bulb prospective granule cell layer (35)
Aspect: anatomical structure
Further genes annotated only to more specific terms: 394

Genes expressed here (80):
- Abi3bp (ABI family member 3 binding protein): (TS28, RNA in situ) PMID:19302145; (TS28, immunohistochemistry) PMID:19302145; 2 more
- Actl6b (actin-like 6B): (TS23, immunohistochemistry) PMID:12368262
- Adcy3 (adenylate cyclase 3): (TS28, immunohistochemistry) PMID:28122017
- Adgrg1 (adhesion G protein-coupled receptor G1): (TS21, RNA in situ) PMID:32857879
- Alx3 (aristaless-like homeobox 3): (TS21, RNA in situ) PMID:32857879
- Calb1 (calbindin 1): (TS26, immunohistochemistry) PMID:10064882; (TS22, immunohistochemistry) PMID:10064882; 2 more
- Calb2 (calbindin 2): (TS28, immunohistochemistry) PMID:21697387
- Calca (calcitonin/calcitonin-related polypeptide, alpha): (TS21, RNA in situ) PMID:9724458
- Camk1 (calcium/calmodulin-dependent protein kinase I): (TS28, RNA in situ) PMID:17056143
- Camk2b (calcium/calmodulin-dependent protein kinase II, beta): (TS28, RNA in situ) PMID:19302145
- Cdh10 (cadherin 10): (TS23, RNA in situ) PMID:17278136
- Cdh11 (cadherin 11): (TS23, immunohistochemistry) PMID:17278136
- Cdh13 (cadherin 13): (TS23, RNA in situ) PMID:17278136
- Cdh4 (cadherin 4): (TS23, RNA in situ) PMID:17278136
- Cdh6 (cadherin 6): (TS23, RNA in situ) PMID:17278136
- Cdh8 (cadherin 8): (TS23, RNA in situ) PMID:17278136
- Cntn1 (contactin 1): (TS21, RNA in situ) PMID:32857879
- Cxadr (coxsackie virus and adenovirus receptor): (TS28, RNA in situ) PMID:16841169
- Dpysl3 (dihydropyrimidinase-like 3): (TS21, RNA in situ) PMID:32857879
- Egfr (epidermal growth factor receptor): (TS26, RT-PCR) PMID:16488402
- Eomes (eomesodermin): (TS27, immunohistochemistry) PMID:21697387; (TS28, immunohistochemistry) PMID:21697387
- Erbb2 (erb-b2 receptor tyrosine kinase 2): (TS26, RT-PCR) PMID:16488402
- Erbb3 (erb-b2 receptor tyrosine kinase 3): (TS26, western) PMID:16488402; (TS26, RT-PCR) PMID:16488402
- Erbb4 (erb-b2 receptor tyrosine kinase 4): (TS26, RT-PCR) PMID:16488402; (TS26, western) PMID:16488402
- Eva1c (eva-1 homolog C): (TS28, immunohistochemistry) PMID:24040182; (TS22, immunohistochemistry) PMID:24040182; 2 more
- Fyn (Fyn proto-oncogene, Src family tyrosine kinase): (TS21, RNA in situ) PMID:32857879
- Grm8 (glutamate receptor, metabotropic 8): (TS28, RNA in situ) PMID:7722646
- Jph3 (junctophilin 3): (TS28, RNA in situ) PMID:14559359
- Jph4 (junctophilin 4): (TS28, RNA in situ) PMID:14559359
- Lmo3 (LIM domain only 3): (TS23, RNA in situ) PMID:15295034
- Mef2c (myocyte enhancer factor 2C): (TS28, RNA in situ) PMID:19302145; (TS23, immunohistochemistry) PMID:9188042; 1 more
- Mir344c (microRNA 344c): (TS28, RNA in situ) PMID:27034842
- Mmd2 (monocyte to macrophage differentiation-associated 2): (TS21, RNA in situ) PMID:32857879
- Mmp17 (matrix metallopeptidase 17): (TS22, knock-in reporter) PMID:28926609
- Ncam2 (neural cell adhesion molecule 2): (TS27, immunohistochemistry) PMID:11027230
- Nell2 (NEL-like 2): (TS21, RNA in situ) PMID:32857879
- Neurod1 (neurogenic differentiation 1): (TS23, RNA in situ) PMID:15295034
- Nmb (neuromedin B): (TS28, RNA in situ) PMID:19302145
- Npy (neuropeptide Y): (TS21, RNA in situ) PMID:32857879
- Nrg1 (neuregulin 1): (TS26, RT-PCR) PMID:16488402
- Nrg2 (neuregulin 2): (TS26, RT-PCR) PMID:16488402
- Nrg3 (neuregulin 3): (TS26, RT-PCR) PMID:16488402
- Nrp1 (neuropilin 1): (TS21, immunohistochemistry) PMID:11027230; (TS21, immunohistochemistry) PMID:9742149
- Ntf3 (neurotrophin 3): (TS28, knock-in reporter) PMID:12815759
- Nts (neurotensin): (TS21, knock-in reporter) PMID:27073125
- Or10a4 (olfactory receptor family 10 subfamily A member 4): (TS23, knock-in reporter) PMID:10559395
- Pax6 (paired box 6): (TS28, immunohistochemistry) PMID:21697387; (TS27, immunohistochemistry) PMID:21697387
- Plp1 (proteolipid protein (myelin) 1): (TS21, RNA in situ) PMID:32857879
- Pou3f1 (POU domain, class 3, transcription factor 1): (TS23, RNA in situ) PMID:15295034
- Prss56 (serine protease 56): (TS21, RNA in situ) PMID:32857879
- Prune2 (prune homolog 2): (TS28, RNA in situ) PMID:19302145
- Ptn (pleiotrophin): (TS21, RNA in situ) PMID:32857879
- Ptprg (protein tyrosine phosphatase receptor type G): (TS22, knock-in reporter) PMID:16782895
- Ptprz1 (protein tyrosine phosphatase receptor type Z, polypeptide 1): (TS21, RNA in situ) PMID:32857879
- Rbfox3 (RNA binding protein, fox-1 homolog (C. elegans) 3): (TS27, immunohistochemistry) PMID:21697387
- Rgs4 (regulator of G-protein signaling 4): (TS28, RNA in situ) PMID:19302145
- Sall3 (spalt like transcription factor 3): (TS21, RNA in situ) PMID:18260139
- Scgn (secretagogin, EF-hand calcium binding protein): (TS23, immunohistochemistry) PMID:20529129
- Sema3a (sema domain, immunoglobulin domain (Ig), short basic domain, secreted, (semaphorin) 3A): (TS21, RNA in situ) PMID:11027230
- Sema6a (sema domain, transmembrane domain (TM), and cytoplasmic domain, (semaphorin) 6A): (TS21, RNA in situ) PMID:32857879
- Sema6c (sema domain, transmembrane domain (TM), and cytoplasmic domain, (semaphorin) 6C): (TS27, RNA in situ) PMID:17029982; (TS24, RNA in situ) PMID:17029982; 1 more
- Snca (synuclein, alpha): (TS22, immunohistochemistry) PMID:19885730
- Sox10 (SRY (sex determining region Y)-box 10): (TS21, immunohistochemistry) PMID:32857879
- Sox11 (SRY (sex determining region Y)-box 11): (TS21, RNA in situ) PMID:10925158
- Sox13 (SRY (sex determining region Y)-box 13): (TS21, immunohistochemistry) PMID:15896852
- Sox4 (SRY (sex determining region Y)-box 4): (TS21, RNA in situ) PMID:10925158
- Sox5 (SRY (sex determining region Y)-box 5): (TS21, RNA in situ) PMID:32857879
- Spry4 (sprouty RTK signaling antagonist 4): (TS28, knock-in reporter) PMID:29964027
- Srgap1 (SLIT-ROBO Rho GTPase activating protein 1): (TS22, RNA in situ) PMID:19137586; (TS21, RNA in situ) PMID:19137586
- Srgap2 (SLIT-ROBO Rho GTPase activating protein 2): (TS21, RNA in situ) PMID:19137586; (TS22, RNA in situ) PMID:19137586
- Srgap3 (SLIT-ROBO Rho GTPase activating protein 3): (TS22, RNA in situ) PMID:19137586; (TS21, RNA in situ) PMID:19137586
- Tbr1 (T-box brain transcription factor 1): (TS28, immunohistochemistry) PMID:21697387; (TS27, immunohistochemistry) PMID:21697387
- Tbx21 (T-box 21): (TS28, RNA in situ) PMID:19302145; (TS28, immunohistochemistry) PMID:19302145
- Tfap2c (transcription factor AP-2, gamma): (TS25, RNA in situ) PMID:14572467
- Tfap2d (transcription factor AP-2, delta): (TS25, RNA in situ) PMID:14572467
- Tfap2e (transcription factor AP-2, epsilon): (TS27, RNA in situ) PMID:14572467
- Th (tyrosine hydroxylase): (TS27, immunohistochemistry) PMID:21697387; (TS28, immunohistochemistry) PMID:21697387
- Ube2e1 (ubiquitin-conjugating enzyme E2E 1): (TS22, RNA in situ) PMID:22783725
- Vtn (vitronectin): (TS21, RNA in situ) PMID:32857879
- Zbtb20 (zinc finger and BTB domain containing 20): (TS21, RNA in situ) PMID:32857879
